Organism: Mus musculus (genes given as human orthologs)
Source: Harmonizome dataset MPO Gene-Phenotype Associations
Set type: phenotype
Association: gene-phenotype associations from phenotyping studies of knockout mice
Measurement: association by various assays depending on phenotype

Genes (17):
PCSK1, DHX58, IL12RB2, IL27RA, TLR8, LYN, LGALS3BP, IFNAR1, STAT4, TIPE2, OLFM4, ITGAD, IL10, SIRT3, PILRB, IL10RA, TYK2

Gene list: increased circulating interleukin-12 level
increase in the amount in the blood of a heterodimeric cytokine that plays a role in innate and adaptive immune responses; it is produced by dendritic cells, macrophages and a variety of other immune cells and plays a role in the stimulation of interferon-gamma production by T-cells and natural killer cells (Mammalian Phenotype Ontology, MP_0008617)
Link: http://www.informatics.jax.org/searches/Phat.cgi?id=MP:0008617
